# immunodeficiency 10

Organism: Rattus norvegicus
Source: Rat Genome Database disease ontology annotations
Evidence codes: ISO sequence orthology

A T cell and NK cell immunodeficiency characterized by onset in childhood of recurrent infections due to defective T- and NK-cell function that has material basis in homozygous mutation in the STIM1 gene on chromosome 11p15.4.

Genes annotated directly (1):
- Stim1 (stromal interaction molecule 1): ISO from CTD; ISO from OMIM; ISO from ClinVar PMID:16199547

Identifier: DOID:0111970
Synonyms: CID due to STIM1 deficiency; combined immunodeficiency due to STIM1 deficiency; IMD10; Immune Dysfunction with T-Cell Inactivation due to Calcium Entry Defect 2; STIM1 deficiency
Parent terms: is a autosomal recessive disease; is a T cell and NK cell immunodeficiency; is a severe combined immunodeficiency
